PMC5684139-41467 2017 1747 MOESM9 ESM.xlsx-CF 2Fold up-Unnamed 1
Homo sapiens, Enrichr library Rummagene signatures

Study: PMC5684139
Set type: gene sets mined from supplementary tables of open-access papers
Resource: https://rummagene.com/

Labelled up (598):
ABCC5, ABCG2, ABHD17C, ABI3BP, ABRAXAS1, ACTN4, ACVR1, ADAMTS7, ADAMTS8, ADGRD1, ADIPOQ, AGAP1, AGPAT1, AGR2, AHR, AKR1B10, AKR1B15, AKR1C1, AKR1C2, AKR1C3, AKR1C4, ALDH1A2, ALDH1B1, ALDH3A1, ALDH5A1,
ALG11, ALG12, ALKBH1, ALKBH4, ALPK2, AMBP, ANK2, ANK3, ANKRD39, ANKRD52, ANKS3, ANLN, AP1AR, AP1S3, AP3B2, APC, APOBEC3B, APOBEC3D, APOBEC3F, APOBEC3G, APOBEC3H, APOF, AQP1, ARG2, ARGLU1,
ARHGEF25, ARHGEF9, ARMC5, ARMCX5, ASB15, ASGR2, ASH1L, ATAD2, ATF6, ATP7A, ATXN1L, AURKB, B3GNT2, BAZ1A, BCAN, BCDIN3D, BDKRB2, BLTP3A, BMAL1, BMP10, BOK, BPIFA1, BRAF, C5AR1, CA14,
CACNA2D1, CACNB4, CADM1, CALB2, CAP2, CASTOR1, CCNA2, CCNYL1, CCNYL2, CCNYL3, CD14, CD163, CD180, CD200, CD38, CDH2, CDH24, CDK5RAP1, CELF2, CEP57, CEP76, CES1, CES1P1, CETN3, CGAS,
CGN, CHRDL1, CLASP2, CLDND1, CLIP4, CLUH, CMSS1, CNN1, CNOT7, CNST, COA5, COCH, COL11A2, COL13A1, COL4A3, COL4A4, COL4A6, COL5A1, COL7A1, COL8A2, COLGALT2, CORO1C, CORO6, CPA4, CS,
CSDC2, CSRP2, CST6, CSTA, CTDSP1, CTDSPL, CTIF, CTNNAL1, CTNND1, CUX1, CYP2S1, CYP4X1, DAAM1, DACT1, DAPK1, DCAF5, DCBLD1, DDI2, DEPDC7, DGKB, DHX33, DHX35, DIAPH3, DIPK1A, DLGAP5,
DMD, DNAJC14, DNAJC16, DNAJC28, DOCK6, DOLPP1, DOP1A, DPEP2, DPP4, DPY19L3, EFCAB7, EFEMP1, EGFL7, EIF4G3, ELAPOR2, ELL, ELN, ENC1, ENPP7, EPPK1, EPX, ERBB3, ERN1, ERO1B, ETV6,
EXOC7, F3, FAAH, FAM169A, FAM241B, FASTKD5, FAT1, FBLN2, FBN1, FBN2, FBP2, FBXO44, FCGR2A, FCGR3A, FCGR3B, FETUB, FHAD1, FLNA, FLRT3, FMO3, FN1, FNBP1, FNBP1L, FNDC1, FOXC2,
FRK, FST, FSTL3, FUCA1, FXYD1, FYTTD1, GABPB1, GATA4, GATD3, GDF6, GGT1, GGT2P, GGT3P, GGTLC1, GGTLC2, GGTLC3, GLA, GLB1L2, GMNN, GNA12, GNAO1, GOLT1B, GPT2, GSTA1, GSTA2,
GSTA3, GSTA5, GTPBP8, GZF1, HACD1, HAGH, HAPLN3, HBB, HBD, HBE1, HDLBP, HECW2, HGD, HLA-DRB1, HLA-DRB3, HLA-DRB4, HLA-DRB5, HMCN1, HMCN2, HMGCS2, HMMR, HNRNPC, HNRNPCL1, HNRNPCL2, HNRNPCL4,
HNRNPM, HSPBAP1, ICAM5, ID4, IL18, IL1RAP, IMPDH2, INAFM2, INO80, INPP5B, IRAG1, ISCA1, ITGA11, ITGA8, ITGBL1, ITIH4, JAM2, KALRN, KANK1, KCNQ5, KCTD17, KIAA1549L, KIF20A, KIF21A, KIF4A,
KIF4B, KLF3, KLHDC10, KLHL21, KRT18, KRT19, LACC1, LARGE1, LDB3, LDLRAP1, LEP, LFNG, LGR6, LHFPL6, LILRA1, LILRA2, LILRA3, LILRA4, LILRA6, LILRB1, LILRB2, LILRB5, LMO7, LNX2, LOXL1,
LOXL2, LRRC25, LRRN4, LSM10, LTBP1, LTC4S, LY96, MACIR, MAGI1, MALT1, MAP3K7CL, MAP6, MAST3, MATN2, MAVS, MCRS1, MDGA1, MED20, MEGF6, MEST, MET, METTL5, MEX3C, MFAP2, MID1,
MIGA1, MKI67, MKS1, MN1, MNS1, MPC2, MPP7, MPZL3, MRNIP, MROH2B, MSL1, MSL3, MTA3, MTHFD1, MTHFD2, MTRF1L, MTTP, MYH11, MYH7B, MYL3, MYL7, MYO7A, MYOM2, MYRF, MYRIP,
NACC2, NAT1, NAT2, NAV3, NCAPG2, NDUFAF1, NEK8, NEURL4, NFASC, NFATC3, NGRN, NIN, NIPA2, NKRF, NOA1, NOG, NOLC1, NPM3, NPR3, NRK, NSD3, NTRK2, OAZ2, OPA3, ORC5,
OSBPL10, OXNAD1, PACSIN3, PAG1, PAH, PALM3, PAMR1, PBX3, PCBP4, PCDHB2, PCOLCE2, PDCD1LG2, PDCD6IP, PDE10A, PDE1A, PDE5A, PDGFD, PDLIM2, PDLIM3, PDLIM7, PET117, PGC, PICALM, PIPOX, PITPNM3,
PKHD1L1, PKP2, PKP4, PLA2G12A, PLAAT3, PLBD1, PLCB4, PLCE1, PLS1, PLXNA3, PNMA2, POLI, PPDPF, PPIC, PPM1H, PPME1, PPP1R1B, PPP1R3A, PRICKLE2, PRKCI, PRPS2, PRR15, PRSS1, PRSS2, PRSS23,
PRSS3, PRSS3P2, PSD3, PSMG2, PSTPIP1, PSTPIP2, PTPDC1, PTPN3, PTPRZ1, PXDC1, PXMP4, PYGM, PYROXD1, RAB11FIP1, RACGAP1, RANBP2, RAP1GAP2, RAP1GDS1, RAPH1, RARRES2, RASAL1, RASSF5, RBM45, RBM47, RBPMS,
RGP1, RHBDD3, RMI1, RNASET2, ROR1, RPS3, RRBP1, RUNDC1, RUNX2, S100A1, SALL2, SAMD8, SARDH, SBK2, SBK3, SBSPON, SCAF11, SCAMP2, SCUBE3, SDK2, SENP6, SERAC1, SERPINA1, SERPINB5, SESN3,
SETX, SFRP4, SFXN5, SGPP1, SHB, SHISA4, SIMC1, SKP2, SLC19A2, SLC19A3, SLC22A23, SLC25A17, SLC25A38, SLC2A9, SLC36A4, SLC41A3, SLC4A4, SLC6A4, SLC7A11, SLC7A5, SLC7A6, SMC5, SNAP91, SNAPC1, SNX13,
SORBS1, SPAG9, SPIRE1, SPRY1, SPTLC3, SRXN1, SSX2IP, ST3GAL4, STARD3, STARD5, STARD7, STK17B, STX11, SUGP2, SULT1A1, SULT1A2, SULT1A3, SULT1A4, SYBU, SYNGR1, SYNPO, SYNPO2L, TAF2, TAPT1, TCHP,
TEAD3, TECRL, TEX2, TFPI, TGFB2, TGFBR1, TGM1, THAP4, THBS3, THEM6, THSD4, TINAGL1, TK1, TK2, TLR8, TMEM132C, TMEM14B, TMEM14C, TMEM14DP, TMEM14EP, TMEM243, TMEM41A, TMEM69, TMEM97, TNC,
TNFRSF11B, TOP2A, TP53I11, TPM1, TPX2, TRAF5, TRAPPC14, TSTD2, TTC9, TTN, TUBA8, TUFT1, TWSG1, TYROBP, TYSND1, UBE2C, UHRF1, UNC5B, UNC93B1, UQCC1, USP20, USP34, USP6NL, UST, VCAM1,
VEZT, VPS13B, VPS72, VSIG4, WASF1, WDR20, WHR1, WNT4, WNT5B, WSB2, XRCC1, ZBTB47, ZDHHC6, ZDHHC8, ZHX2, ZMYM1, ZNF106, ZNF444, ZNF629, ZNF652, ZNF668, ZNF804B, ZNF827
